microRNA set: lymphocytic choriomeningitis
Species: Mus musculus
Database: miEAA, MNDR mature

microRNAs (1):
- mmu-miR-155-5p
